Set: nucleotide-excision repair factor 2 complex
Species: Homo sapiens
Database: Enrichr library Jensen COMPARTMENTS
Set type: proteins located in a subcellular compartment
Resource: http://compartments.jensenlab.org/

Genes (26):
ULK1, CETN2, FEN1, HMGB1, NKRF, KEAP1, KLF1, CSF3, CP, KAT5, ERCC3, S100B, GATA1, KNTC1, AMBRA1, IREB2, GATA2, IL3, HMOX1, EEF2, XPC, GLI3, GCLM, ACO1, NFE2,
GCLC
